# Hepatocyte, Liver, Combined hepatocellular and intrahepatic cholangiocarcinoma

Organism: Homo sapiens
Source: CellMarker 2.0
Tissue: Liver
Condition: Combined hepatocellular and intrahepatic cholangiocarcinoma

Marker genes (4):
- TBX3 (T-box transcription factor 3): experiment (PMID 31130341)
- ALB (albumin): experiment (PMID 31130341)
- APOE (apolipoprotein E): experiment (PMID 31130341)
- GPC3 (glypican 3): experiment (PMID 31130341)

Cell Ontology: CL:0000182
Papers: Genomic and Transcriptomic Profiling of Combined Hepatocellular and Intrahepatic Cholangiocarcinoma Reveals Distinct Molecular Subtypes. Cancer cell 2019 (PMID 31130341)
